Organism: Homo sapiens
Source: Harmonizome dataset GeneRIF Biological Term Annotations
Set type: biological term
Association: gene-biological term associations from literature-supported statements describing functions of genes
Measurement: association by literature curation

Genes (8):
- FKBP1A (FKBP prolyl isomerase 1A)
- FKBP5 (FKBP prolyl isomerase 5)
- PIN1 (peptidylprolyl cis/trans isomerase, NIMA-interacting 1)
- PPIA (peptidylprolyl isomerase A)
- PPIB (peptidylprolyl isomerase B)
- PPIE (peptidylprolyl isomerase E)
- PTPA (protein phosphatase 2 phosphatase activator)
- SNCA (synuclein alpha)

Gene set: ppiase
